Organism: Mus musculus (genes given as human orthologs)
Source: Harmonizome dataset Allen Brain Atlas Adult Mouse Brain Tissue Gene Expression Profiles
Set type: tissue
Association: gene-tissue associations by differential expression of gene across tissues
Measurement: gene expression by in situ hybridization

High expression (279):
SLC34A3, MAGI3, SYDE2, PAPOLB, TCERG1, CCDC154, PSAPL1, ACER3, TRIQK, AREL1, SLC25A53, MEGF10, TNFAIP3, LHX6, SLC22A1, NDRG4, ZBTB39, WDPCP, TACR1, DNAI1, FLJ22184, PDYN, C3orf38, LMO1, MTERF1,
PDE10A, DRD5, INSYN2A, PKIB, PARD3, CACNA2D4, MBD3, ELFN1, UVSSA, TMEM164, MRGPRX2, MYO1G, GBX1, PARP3, DLX6, PPP1R2, CSTF3, SH3RF2, REM2, BCR, DSTYK, PPP1R1B, GARIN1B, PPWD1, DDB2,
GUCY1A1, PRKAR2B, SH2D5, DGAT2, GPR152, PRSS46P, TNNI1, AKAP1, GPR83, INF2, PTF1A, SLC35E1, CYP3A7, CLDND2, GAD1, ZBTB14, IL17A, NANOS1, SLC39A2, SELPLG, PLEC, B4GALT2, ENTPD1, PPIF, ARHGAP45,
HEXB, SPATS1, CNNM3, RASD2, PMEL, WFS1, RASGRP2, ADORA2A, AZI2, HLTF, ERLIN1, YRDC, UMODL1, EFHC2, PRRT4, OTOF, ZNF189, TRIM50, STRN, ARL13B, NUP93, DRD1, CHMP1B, TMTC1, RAB3B,
CFAP96, RGS9, PBLD, SERPINA9, TESC, CNTNAP2, FGF14, GPR6, MAP2, VWC2L, SLC2A13, ELMOD1, GNAL, HIRIP3, TMEM52, ARFGAP2, RPS6KA4, OPRK1, TCF21, RALA, MCHR1, RBM41, LRATD1, RIC8B, SYTL5,
MRPL52, MIA2, DRD2, FCER2, SLPI, GPAT3, PLCL2, GPRIN3, CD300LF, KPRP, CLIP4, CDKL4, CHRM4, SEMA5B, PCDH10, HOGA1, BIRC7, STAR, CDC42EP3, BCL11B, PDE3A, SPSB2, OR9Q1, TOMM70, HHIPL1,
LZIC, AIFM1, ALK, CDO1, EYA2, KLHL10, GET3, SMARCD3, TTC29, GPR65, PTTG1IP, ELMO1, PAX1, EEFSEC, LTBR, TRIM26, CACNA2D3, AFG1L, PDPK1, PCDHGA7, NR0B1, RGS2, GPR119, SDHC, SSMEM1,
ADGRL3, CPNE5, TMEM81, FGA, MGAT4A, C18ORF21, NAA40, MORN3, SMAD4, VEGFC, ADCY5, CPPED1, FABP4, ZNF408, GPR88, NPHP1, C11orf52, PBX3, KDM3A, CALN1, FOXA3, ORMDL2, SCFD2, NGFR, MEIS2,
SERTM1, ZFYVE1, HOXC10, ROR2, APOL6, WNT2, SLC35D3, FLRT3, DEUP1, OCM, TNF, RNF122, SMPD3, H2AZ2, SLC1A7, TNFRSF8, HTR1B, SLC25A26, PNMT, ALX3, IFNA4, MN1, C8A, CCR9, SNX25,
TBC1D8, SLC22A24, KRT24, SPATA6, TNFAIP6, KCNA5, SERTAD4, PNPLA1, SURF6, KIF6, CDH4, GTF3C5, SSTR1, SFTPD, MAN1A1, SELENOW, ODAPH, MMS22L, OTUD7B, ZNF646, SLC13A5, EDN1, SLC4A11, RBM18, DISC1,
SRD5A2, TMEM45A, SCLY, ARHGDIB, SLC2A9, DPM1, NR1I3, HNRNPDL, MEFV, PSMA7, RAD54L2, MSH3, PEX5, GAD2, FSAF1, DLAT, EFNB1, LMTK3, ROBO1, DPH2, ADGRF4, CD5, NDST4, CCR5, NINJ2,
CCDC9B, AMDHD1, SLC17A8, HIGD1C

Low expression (389):
SLC7A13, C12orf71, NBEAL2, C16orf90, SLC2A2, KDM4C, SCGB3A1, GXYLT1, CEBPG, NID2, TERF2, USP35, KRT6B, LOC100132146, RHOF, TUBAL3, VSIG10, RNF144A, HOXD4, TTC38, LIG3, XRRA1, ADGRV1, PIGH, FGF17,
CIB4, NIPAL1, ABCG8, KLHL34, S100A4, UBQLN3, MGME1, NUP133, SALL3, SH2D4A, SH2D4B, IL1R2, MSRB3, MYO1E, CIB3, SLC22A2, UTP3, VSTM4, KCNU1, PSMA1, SUN3, EPHB3, TCP11L2, UAP1L1, SSNA1,
TYMP, PSME3, CFLAR, PSTPIP1, DNAH12, SARM1, HYKK, SNRNP35, MAPK15, PCDHAC1, CHTF18, MYB, HYAL4, LAPTM4A, GLIS3, CASP8AP2, GJB5, WFIKKN1, LZTFL1, ZBTB4, KCNJ3, FBXW8, ATP7B, PGC, MARCHF1,
DNASE1L1, ASB5, PDPN, SLC16A9, IGFBP5, PUS7L, RGS9BP, PCBD2, MATN3, NUBP2, AIFM3, TBC1D8B, OR6K2, ZNF567, PROM2, DYDC2, AK4, MTUS2, OSBPL1A, PSMA5, EEF1D, WDR77, PLXDC1, RDH16, TMEM74,
ARHGAP17, PRDM5, CLEC18B, GFRAL, MED22, LOC100507656, TEKT5, TMEM181, VEPH1, KCNH7, CACNA1S, OSR1, PRODH2, TNKS2, PSMC2, LMNTD2, NRN1, RHBDF1, GP6, KLRB1, TMEM150C, C5orf63, PSMB4, LGI4, SSUH2,
VAMP3, CD34, CASQ1, MTFP1, USP44, KCP, KAT8, OR5I1, EXPH5, ANXA9, AARD, CHEK2, TMEM95, RABGAP1, COL5A3, MUC20, RNF213, ADAMTS2, OSTN, PBXIP1, C11orf86, POLH, TLR5, SEPTIN2, CPD,
SLC35D1, OR52B2, ZDHHC16, FANCI, FSIP1, TBX22, NDUFAF2, RNASEH1, TINAGL1, BMAL1, DLC1, POLR2A, LOC102723899, TMEM266, TMEM108, ATM, SPA17, TGS1, SKAP1, FMO4, SERPINB9, CCDC28B, PRR16, SPACA9, SPEF1,
FAM8A1, CNRIP1, TMEM221, DAND5, TUBD1, PRPF40B, PIGC, RCOR2, UNC13C, BAIAP2L2, PHLDB2, VPS13A, FSIP2, CFAP221, CLEC11A, ARID5A, ZNF519, LRRD1, SYTL2, ANXA11, LRRC71, MCM2, LEPR, TTR, BACH2,
HEXIM2, SPECC1, PALMD, ADAMTSL2, CAVIN4, ECI1, WDR25, GPR183, SSH1, CRKL, PID1, CARS1, RHPN1, PAFAH1B3, CDHR4, IFNK, COL8A1, RBFA, SALL4, CNDP1, ADAMTS12, ENTR1, FAM169A, OR11H6, OVCH2,
COG5, KNDC1, ADCYAP1, CSHL1, FTH1, MPZL3, RIPPLY2, DNAJC6, RIN3, SNAP29, GBP6, IFT81, DECR2, POU2AF3, VSX1, CD109, ZCCHC2, NAP1L3, SLC38A12, NEK8, UCHL5, E2F4, B4GALT5, ALDH7A1, GPX2,
FAM217B, ZMAT2, UBE2E1, UBXN11, PRSS58, BOC, RALB, NOL4, TMEM232, HAO2, MYSM1, NID1, PTCRA, MAST4, MAST1, SNN, PTPN3, CYTH4, PILRB, PPP1R3B, EPG5, NREP, SLC67A1, TEX30, PCDHGA2,
SCAMP4, HTRA2, MPI, MAVS, VIT, LHFPL6, ETS1, SMOC2, CXorf65, ZBTB40, SLC25A36, MYOF, HYLS1, PIK3AP1, RP1, C8orf74, KLK7, BEST1, PDP2, LGALS1, ISM1, MAP3K20, LOC152586, MTRFR, TEX44,
NFIX, MED19, HDHD3, BMP8A, PRDM6, CCAR2, SLCO1B3, DPM2, LILRB3, CTF1, PCDH9, MARS2, CLDN22, CTRB2, VGLL1, LIPH, MAP3K8, EGFLAM, UQCR11, ETFB, PSMC3, DSP, FBXO27, SLC39A12, STK36,
ARID5B, CGNL1, MMAA, KRT76, AXDND1, ZNF711, TMEM150B, FPGT, TMED3, WDR86, EML3, MYBPC1, SUSD4, RPS10, EHMT1, EP300, AMER3, WNT6, FGF13, MMP20, C8orf76, SPRR1A, MATCAP1, TAS2R60, TXNIP,
EPCIP, FCRLA, CTIF, TLE6, SPATA21, C4orf17, TG, RD3, PAK4, TRMT44, SNX17, CLK3, CDKN1A, TRIOBP, A4GALT, LY6G5C, MCOLN1, SLC22A4, PAK1IP1, TVP23B, CLINT1, CDCA4, RNF41, CCDC138, ZNF395,
SGPL1, ITPRID1, FCHO2, SLC6A2, EHMT2, PIGW, PSMB2, ZDHHC21, REL, COG7, LARP6, PTRHD1, ARFIP1, SSBP3

Gene list: ventral pallidum
